subcellular morphology: abnormal (imipramine)
Saccharomyces cerevisiae S288C, Saccharomyces Genome Database phenotype annotations

Parent terms: is a subcellular morphology: abnormal

Genes whose perturbation gives this phenotype (3):
- PAT1 (deadenylation-dependent mRNA-decapping factor PAT1): null, classical genetics, decreased induction of p-bodies in the null mutant treated with promethazine in contrast to wt cells PMID:28087837
- SSN8 (cyclin-dependent protein serine/threonine kinase regulator SSN8): null, classical genetics, lack of induction of p-bodies in the null mutant treated with imipramine in contrast to wt cells whe PMID:28087837
- FPR4 (peptidylprolyl isomerase FPR4): null, classical genetics, lack of induction of p-bodies in the null mutant treated with imipramine in contrast to wt cells whe PMID:28087837
